Relations of Homo sapiens GUCA1A in curated interaction databases, through Pathway Commons

GUCA1A interacts with AGR2 (IntAct/BioGRID) [PMID 32296183]; C1QTNF5 (IntAct/BioGRID) [PMID 32296183]; DDIT4L (IntAct/BioGRID) [PMID 32296183]; DEFB118 (IntAct/BioGRID) [PMID 32296183]; GSC2 (IntAct/BioGRID) [PMID 32296183]; GUCY2D (HPRD) [PMID 9931003, 10037711]; HSPB1 (IntAct/BioGRID) [PMID 25277244]; KATNAL1 (IntAct/BioGRID) [PMID 32296183]; PRKAR1B (IntAct/BioGRID) [PMID 32296183]; TUBA4A (HPRD) [PMID 10037711].